Organism: Homo sapiens
Source: Harmonizome dataset COMPARTMENTS Curated Protein Localization Evidence Scores (part 1 of 2)
Set type: cellular component
Association: protein-cellular component associations by integrating evidence from manual literature curation
Measurement: association by literature curation

Genes (6267):
NSRP1, FBL, CPEB4, CPEB3, CPEB2, AAAS, PHACTR3, NR1D2, RAD9A, ERGIC2, DLGAP5, OIP5, PTPN13, PTPN11, PTPN14, HOXA13, HOXA11, HOXA10, TDG, JPT1, DDIT3, NPC1, DAG1, ETHE1, KDM1A,
BTG1, PSMB6, PSMB5, PSMB4, PSMB3, PSMB2, PSMB1, NPM2, NACC2, NACC1, BEX1, FOXN1, FOXN2, MACROD2, MACROD1, KRR1, PIMREG, SYCE1, DUX4L6, DUX4L9, PHAX, ITCH, ZNF300, HOXB13, FUBP3,
FUBP1, SAP30, BRIP1, ENO1, MCL1, SORBS1, SORBS2, FBXO11, BCLAF1, H2BC26, MAP1S, PCNA, ZBTB7B, ILF3, ILF2, BOK, PPT1, LMX1B, TGS1, ANKS1B, G3BP1, SAMSN1, PAXIP1, DCAF1, CDC34,
UNKL, CCNA2, PPP1R13B, PPP1R13L, MPHOSPH8, MPHOSPH6, MGA, JPT2, NUP107, TESC, AHRR, NUCKS1, XRCC3, XRCC2, XRCC5, XRCC4, XRCC6, ELAC2, MACROH2A2, ACACB, BACC1, LHPP, HES1, BCL6, BCL3,
BCL2, SERPINB9, ELP5, ELP4, ELP3, ELP2, SPRYD4, KLHDC3, ASXL1, ASXL2, CPLX2, CITED1, HIRA, WWOX, MMS19, POU4F1, POU4F3, BEX3, ACTN4, AMER1, RAB6C, TFAP4, SPDL1, SERF2, SUPV3L1,
EAF1, EAF2, FOXF2, SYNCRIP, ALG2, RDM1, ADAP1, NOTCH4, MEAF6, NOTCH2, NOTCH3, ZNF655, RAPGEF5, SNRPD3, SNRPD2, SNRPD1, EHMT1, WDR12, NKX6-2, AIF1, LGALS12, SSRP1, MPHOSPH10, NSD2, NXF2B,
EDC4, ANAPC1, ANAPC2, ANAPC5, ANAPC4, ANAPC7, PSMD10, EXOSC10, MYLK2, EEF1A1, GCHFR, MNDA, CEP43, ZFHX3, TRIM8, TRIM7, NUP62, SIPA1, SSX2IP, PPAN, NFYC, NFYB, NFYA, SKIL, DPH3,
SPAST, THRB, THRA, TAF4B, TLE5, AEN, YBEY, ERCC6, FMR1, CALCOCO1, RGS2, CDK2AP1, IFI35, FAT1, LSM6, H1-6, H1-3, H1-4, H1-1, H1-5, H1-2, BCL2L12, GTF2H3, GTF2H2, GTF2H1,
GTF2H4, SMARCC2, SMARCC1, YBX1, YBX3, STIP1, NCOA2, NCOA3, NCOA6, NCOA5, RIF1, SREK1, CDIP1, ERF, PGR, TRAIP, DND1, FANCG, FANCE, FANCC, FANCB, FANCA, FANCM, FANCL, HNRNPA3,
HNRNPA1, HOXA7, HOXA6, HOXA5, HOXA4, HOXA3, HOXA2, HOXA1, HOXA9, TYMS, WWP2, AMMECR1, EMD, AFF4, AFF3, AFF2, UBA2, UBA1, PWP1, PHF20, RPAIN, PNO1, RPAP2, JARID2, INSM1,
POGZ, LYN, IP6K2, NR5A1, NACA, GATAD1, PDGFC, TP63, FERMT2, CRNKL1, USP10, USP11, USP16, USP15, USP18, SUPT5H, CHCHD3, ZNF513, TSPYL2, NUDC, DYNLT3, STRAP, DMRT1, AGAP2, BASP1,
ROCK2, RRP1, RRP8, TSLIG3B, ZNF750, DBR1, PPIE, PPID, PPIA, FGF1, DCPS, PTHLH, DCP2, ATF6B, TDP2, PIR, RBM27, RBM25, RBM22, ARL3, ARL2, ZC3H12D, MLXIPL, SRSF11, SRSF10,
TICRR, RIPPLY3, KNTC1, MOB1B, TRAK1, ITGB3, AICDA, RAN, NEIL1, NEIL3, HNRNPR, C1QBP, HNRNPL, PMAIP1, SNRNP200, GADD45A, GADD45B, GADD45G, MAML2, MAML3, MAML1, HERC2, MKNK2, MKNK1, TEAD3,
TEAD2, TEAD1, TEAD4, PTPN22, PTPN23, YY1AP1, MAPT, MSRA, SUPT4H1, TBX1, EED, MAPKAPK5, MAPKAPK2, FAM111A, SGF29, DROSHA, XBP1, AP5Z1, KDM2B, FOXM1, CDCA7, CDCA8, RSF1, RELA, HDGF,
KLK6, COPS8, COPS2, COPS3, COPS6, COPS4, COPS5, NOAZFP, TEX10, ZNF33A, PATL1, MAD2L2, MAD2L1, DYNLL1, PRDM5, GPS1, GPS2, EGR2, EGR1, ZEB1, CATIP, WAPL, CEMIP, WBP4, MORF4,
MAD2L1P1, TGFB1I1, MRPL19, RNF126, RTRAF, NBN, NFKB1, NFKB2, SIAH1, SIAH2, PHLPP1, RMDN3, CALB1, DIS3, BAP1, TUT4, ADARB2, ADARB1, HOPX, RGCC, NFATC2, ALKBH8, ALKBH3, THAP1, SNW1,
NRIP1, RBAK, FOS, SAFB2, SEC14L2, UPF1, UPF2, IL15, PINX1, VPS26C, AEBP2, ISL1, DNTT, ZNF148, MAGOH, SOD1, INO80, NUP153, NUP155, MAPK3, MAPK1, BCOR, CREB3L2, SERPINA3, CTC1,
ANP32E, ANP32B, ANP32A, CTCF, ZNF425, ZNF423, NEDD9, P2RY11, SFR1, RBMY1J, CSRNP2, BUB1, NUPR1, NASP, OGT, FOXE1, FOXE3, CDYL, TCP10L, CDY1, SKI, PHF8, PHF6, PHF2, PHF1,
RPS27, RPS25, ATRX, CHMP1A, NOSIP, SNAPC3, SNAPC2, SNAPC1, SNAPC5, SNAPC4, STAMBP, VHL, CIAO2B, CEBPZ, APBB1, APBB3, WDR5, WDR4, POU2AF1, XRRA1, CHRAC1, CCNDBP1, PRMT2, ZNF219, PSKH1,
HTATIP2, RFC1, CBX8, CBX7, CBX6, CBX5, CBX4, CBX3, CBX2, CBX1, SHOC2, ERCC8, ERCC1, ERCC2, ERCC3, ERCC4, ERCC5, PRIMPOL, SNURF, CASP8AP2, USB1, POU6F1, NIPBL, FAM193B, MEFV,
ABL1, HNRNPU, HNRNPK, HNRNPM, HNRNPC, HNRNPD, HNRNPF, TADA1, TADA3, SRP54, KDM8, SRA1, SPATA2, H4C3, H4C2, H4C1, H4C6, H4C5, H4C4, H4C12, H4C11, H4C9, H4C8, H4C13, HIPK2,
GTF3C1, GTF3C5, GTF3C4, GAR1, AHCTF1, ARL2BP, SH3BGRL, CAMTA2, RPS6KB1, RPS6KB2, ISY1, XAB2, DCAF7, DCAF6, DCAF8, POLR3F, POLR3G, POLR3D, POLR3E, POLR3B, POLR3C, POLR3A, POLR3H, HOXD8, HOXD9,
HOXD4, HOXD1, HOXD3, FBP2, FOXJ2, CDK11A, SCRN1, TNP2, TNP1, URI1, EEF1G, RPL5, RPL3, FEN1, SCX, BRWD1, PRM1, PRM2, WDR48, JAK2, NMRAL1, PRKDC, EMX1, PRKD2, KLF6,
KLF4, KLF1, KLF9, REST, POU1F1, PHF21A, VPS25, ZNF540, RARA, RARB, PTGES3, SYF2, CCAR2, MTREX, EDF1, SCML2, NRM, NRL, NUP214, EVX1, EVX2, SALL4, SALL1, ZMIZ2, PCP4,
DHX16, DHX15, DGCR8, GCH1, HSPA1B, HSPA1A, ELP1, ZBED4, CACTIN, DKC1, PTGIS, MXI1, PDE2A, GCOM1, MEN1, OTUD7B, AHR, TADA2A, CNOT12, MPLKIP, GPBP1, UHRF1, DSCC1, RB1, KNL1,
NUDT16, FAM50A, DSN1, RACK1, SPANXC, FHL2, FHL1, PAWR, RAD51D, RAD51C, RAD51B, GATAD2A, ARL4A, DNA2, SPOP, TP53BP1, TP53BP2, GLRX2, S100A11, S100A13, S100A12, S100A16, GRK5, SERPINB10, SYNE1,
SYNE2, SYNE3, CAMKMT, UBQLN2, UBQLN4, DAPK3, ZFPL1, WHR1, STK11, BMAL1, ARNT2, MYBBP1A, FLNA, TESPA1, SAP30BP, NACA3P, COPS7B, COPS7A, NAF1, KDM7A, CERKL, CEP350, HDAC1, HDAC3, HDAC2,
HDAC5, HDAC4, HDAC7, HDAC6, HDAC9, HDAC8, CDT1, POLD4, CEBPB, CEBPG, CEBPE, HDAC11, HDAC10, IKBKG, ZBP1, RARG, RSL1D1, POLE3, MALT1, PTTG1IP, UBE2L3, RGS17, ESRP1, HIF3A, ZNF703,
ZC3H14, DHX8, DHX9, NUP98, XPC, NUP93, NSL1, SWAP70, PHLDA1, TRERF1, SMAD5, SMAD6, SMAD7, SMAD1, SMAD2, SMAD3, PLRG1, TCEA2, TCEA1, LEO1, MGRN1, RBMXL1, PNN, SHOX2, CHFR,
RFX5, RFX1, APC, IGFBP3, MECOM, CLIC4, CLIC2, CLIC3, CLIC1, CTCFL, CDC5L, SBDS, NSUN2, PAGR1, BRD8, BRD4, BRD7, BRD1, SEH1L, AKIRIN2, AKIRIN1, OCRL, SRRM1, SRRM2, PLSCR1,
ZNF138, ZBTB35, ZNF134, ZNF135, PPAN-P2RY11, NUP160, GNA13, GTF2F1, PEG10, NAIF1, H3-5, H3-3B, H3-3A, MAU2, CUX1, CUX2, CSNK1A1, MYF5, MYF6, GFI1B, MYOD1, BIN1, MAGEA2B, CITED2, NPAT,
LMNA, FOXH1, STAT6, COIL, RUNX1T1, SPTBN4, TFAP2A, TFAP2C, TFAP2B, SAMHD1, CRABP2, RPA4, RPA1, RPA3, RPA2, RREB1, PHC1, PHC3, PHC2, H2AX, MACROH2A1, H2AZ1, PEDS1-UBE2V1, NMD3, FOXP1,
MSL2, POLDIP3, NUP85, PYCARD, DUSP21, DUSP23, DUSP26, YAF2, ZGPAT, SAP130, CDCA7L, MORC3, RAI1, TTBK2, HYLS1, DFFA, DFFB, NEK6, NEK7, NEK2, NEK3, PYHIN1, AURKB, AURKC, CAV2,
SARNP, SKAP1, LMNB2, LMNB1, JMJD6, ZHX2, ZHX3, ZHX1, APPL1, APPL2, MEMO1, SIGMAR1, ZNHIT1, NFS1, DEK, TBPL2, TBPL1, CLP1, CPE, KRT14, KRT18, ARIH2, SUFU, CMTM8, NDUFA13,
SMARCE1, CLK1, CLK2, CLK3, ONECUT2, ONECUT1, HIP1, HSF1, HSF4, PRP4K, RORC, RORA, ZNF473, TRRAP, SULT2B1, ZMYND11, HSPB7, HSPB2, HSPB3, HSPB1, HSPB8, HSPB9, PBXIP1, LIG4, LIG1,
LIG3, ZKSCAN1, ZKSCAN3, ZKSCAN5, PEDS1, TAF7, TAF6, TAF5, TAF4, TAF3, TAF2, TAF1, TAF9, FOSB, PSMA3, PDCD4, TCF21, PRUNE1, ARFGEF1, KARS1, FIGLA, PDCD11, PRNP, ZNF675, LIN28A,
SNRPB2, FOXO1, KIF4A, WDR74, WDR77, PRPF8, PRPF3, PRPF4, PRPF6, PCF11, ZWINT, CREM, SMNDC1, BABAM1, RABL6, NDC1, TRIM28, TRIM24, TRIM27, TRIM21, TRIM22, BAG1, BAG6, BAG4, ZNF385B,
TMPO, NAP1L4, KANK1, SSU72, GTF3A, AGO2, MAPK14, MAPK12, LPXN, ESCO1, NUP43, TARBP2, PSPC1, PTPA, TBC1D20, WDFY3, WDFY1, AK9, ALOX5AP, ALOX15B, IMPDH1, EXOSC8, EXOSC9, EXOSC2, EXOSC3,
EXOSC1, EXOSC4, EXOSC5, TULP3, INCENP, NOC2L, IFI16, LRRFIP1, TFIP11, SUN2, SUN1, H3C2, H3C3, H3C1, H3C7, H3C8, H3C4, H3C6, H3C12, H3C10, H3C11, GPER1, PRRX1, USP22, ADIRF,
MAEA, MAEL, UFM1, TXNL4A, FBLL1, POU3F3, POU3F2, POU3F1, POU3F4, SP100, PARN, PARL, DDX5, DDX1, ZNF217, IPO7, IPO5, STOX1, GABPB2, NIFK, GABPB1, ACAD11, CMPK1, RAD21, PIK3C2A,
USP17L2, KAZN, SF1, DDX39B, DDX39A, PAFAH1B1, ACTB, MT1X, STARD9, MT1E, MT1F, MT1G, NOP58, ETS2, ETS1, MMP2, CBFA2T3, CBFA2T2, IRF2BP2, IRF2BPL, USP31, SUPT7L, JUN, CTNND1, SLC5A5,
PIN1, PIN4, SMOX, NPAS4, NPAS2, SNRNP40, PURA, FSTL3, NUF2, IGHMBP2, GSK3B, UBD, ZBTB1, MED30, CASC3, H2AC25, FGF13, FGF12, FGF10, DAZAP2, GEMIN7, RAD1, ZC3H8, ZC3H3, XIAP,
NUP88, UBIAD1, AQP1, GCM1, GCM2, OGA, PKM, H3-4, MXD1, MED23, NAT14, DUT, NAT10, RPRD1A, RPRD1B, ZNF66, MIPOL1, NCAPG, NONO, PARP4, PARP1, FAN1, TFDP3, TFDP2, TFDP1,
BCAS2, BCAS3, BNIP3L, LIMK2, LIMK1, PTBP1, CECR2, FER, ANKRD2, RCC1, RCC2, FHIT, GRAP2, NUP133, NDUFAF6, CHAF1B, TIMM50, IFT38, FOXP3, MSL3, MYCN, CIB1, SVIL, CFAP298, FLCN,
PTPN2, PTPN6, ARRB2, ARRB1, AKAP8L, PSMA1, PSMA7, PSMA5, AGPAT3, FOXO3, FOXO4, UBR5, UBR4, CCNY, CCNF, CCNH, CDC25C, A1CF, PIAS2, PIAS3, PIAS1, PIAS4, SMG7, SMG1, ADRA1A,
ADRA1B, SKIC3, NELL1, HMGB2, HMGB1, CHP2, GEMIN8, GEMIN6, GEMIN4, GEMIN5, MCRS1, KIF18A, KIF18B, SLX1A, EIF3E, NOL11, BARD1, TUBD1, RALY, DNAJB6, RNF146, PADI4, SAE1, INPP5K, VPS37A,
RBM8A, TTF1, POU5F1, SSX2, MRGBP, PMS2, MIS12, NXF5, NXF1, NXF2, NXF3, FAF1, CDC27, CDC26, HOXD12, HOXD13, HOXD10, STRADB, KCTD1, KCTD5, USPL1, UPF3A, CDAN1, BANF2, IL37,
IL33, HMBOX1, CAMK2N2, EGLN3, EGLN2, EGLN1, GTF2A1, GTF2A2, CSTF1, CSTF3, CSTF2, BPTF, SYMPK, TNMD, SOX30, CLN3, RBX1, HRAS, CDC14C, CDC14B, CDC14A, UCHL5, PPP6R3, SETD1A, SETD1B,
LANCL2, LANCL1, HNRNPH1, HNRNPH3, HNRNPH2, HNRNPUL1, TXN, TXK, MYOZ1, WRN, TCF12, RPRD2, KLHL20, POLE, POLB, POLL, CDC23, PRC1, HOXD11, ZNF644, CREB3, PRCC, ZNF398, ZNF395, ZNF396,
ZNF397, NUDT21, SPIN1, LPP, GLE1, KIF14, PSEN2, PSEN1, ASCL2, ASCL3, ASCL1, IGF2BP2, ZFP36, LOXL2, LOXL3, RANBP17, LAS1L, MAGEC2, SNX10, CTDSP1, NEUROD1, NRG1, RBM15B, PXK, YEATS4,
STAG2, STAG1, STN1, HMGA2, UPF3B, NELFB, NELFA, NELFE, XPO1, XPO7, XPO6, XPOT, GIT2, SESN1, SPARC, NFRKB, NFX1, MSL1, NOLC1, ANKRD30A, CIRBP, DPY30, DBP, TAF5L, MED1,
MED6, MED4, MED8, MNX1, TDRP, TCF4, TCF7, TCF3, PPP5C, MDN1, UTP18, PRDX5, PITX2, PITX1, AXIN2, AXIN1, ZFX, TOPORS, KAT2B, KAT2A, NFE2, ACAD9, DEF6, CSNK2B, EYA1,
EYA3, EYA2, SMARCB1, CEBPD, MAFK, MAFA, MAFF, MAF1, TSC2, RHOB, CIRSR, SMC4, OGFOD1, PRPF19, TRAF4, TRAF6, METTL14, PABPN1, POLR1C, POLE2, HOXB8, HOXB9, HOXB2, HOXB3, HOXB1,
HOXB6, HOXB7, HOXB4, HOXB5, DYRK3, DYRK2, NR2F6, NR2F1, NR2F2, ELL3, ELL2, TWIST1, TWIST2, DHRS4, DHRS2, NABP2, NABP1, TPR, SNAI2, SNAI1, EN1, EN2, FLT4, SET, PRKX,
FEM1B, PPP4R2, DEAF1, KMT5A, SETD6, DZIP1, RRM2B, TP53, CTDNEP1, MASTL, RBFOX2, POLE4, NTMT1, FBXL4, MUM1, TOP2B, TOP2A, SDAD1, ECPAS, FGF2, ABRAXAS2, SNRNP70, NUMA1, DGKZ, DGKQ,
DGKI, TXNDC12, DDX54, GADD45GIP1, BLOC1S2, APPBP2, COTL1, CENPO, CENPN, CENPM, CENPK, CENPI, CENPH, CENPF, CENPW, CENPV, CENPU, CENPT, DHX38, DHX33, DHX35, EZH1, EZH2, NR4A2, NR4A3,
NR4A1, STAP1, PHB1, ATRAID, KANSL3, KANSL2, KANSL1, CDK5R1, RBM39, MCMBP, TP53INP1, TP53INP2, ANG, ZNF35, CARD19, DCLRE1B, HIRIP3, C6orf89, UBASH3A, PRDM2, HIC2, RXRA, RXRB, CIZ1, ZC4H2,
NCK1, TSNAX, MRM2, IBTK, RAD51, RAD50, RNF38, RNF34, MZF1, TPPP, INTS3, FAM110C, SNTG1, CORO2A, STK35, STK36, STK38, PHF5A, CRYAA, MAP2K2, MAP2K1, TBXT, CSNK2A2, CSNK2A1, UTP4,
KDM5C, AIPL1, ETV2, ETV5, ETV4, ETV7, ETV6, SNF8, IKZF4, IKZF1, IKZF3, TCEAL1, TCEAL7, CAND1, BRPF3, BRPF1, LUZP1, SP1, SP2, SP3, SP4, SPHK1, HMG20A, HMG20B, MLF1,
RSPH1, API5, ITGB1BP1, VCP, VCX, PBX2, PBX1, AIRE, UXT, DNAJA3, CHD1L, TSHZ3, MYO1C, ANAPC13, LGALS3, WRAP53, TAX1BP3, SMAD4, EVI5, MYSM1, DR1, TERF2, TERF1, RASSF1, RASSF2,
CHD3, CHD5, CHD4, CHD7, CHD6, CHD8, TTC5, TTC3, PRDM16, PRDM15, CDC73, NFU1, RRP1B, NOVA1, BRF1, LIMD1, CMTR2, CMTR1, CDK12, CDK13, CDK14, HYPK, U2SURP, CNOT6L, PTK2,
PTK6, ITGB3BP, DDX23, DDX20, ZNF154, RAB3IP, AFF1, SPEG, DAXX, NT5C, AGFG1, GET3, CRYGC, NMNAT1, UBE2I, UBE2O, UBE2B, H2BC18, H2BC21, RBMY1B, RBMY1F, RBMY1E, RBMY1D, C1D, TPX2,
WWC1, MGMT, RNF8, RNF6, RNF7, RNF4, RNF2, PRPF40A, EPM2A, ACTR8, ACTR5, HIPK1, LEMD3, LEMD2, CDKN1A, FOXJ1, PELP1, S100A5, S100A4, S100A7, S100A6, S100A1, TCFL5, BIRC2, SINHCAF,
URB1, RUVBL1, RUVBL2, NUDCD1, GMNN, ZNF346, RPS3A, BRCA1, BRCA2, KIF23, SMURF2, YY1, GTPBP3, TIPIN, PLK1, PLK3, CWC15, PCGF1, PCGF3, PCGF2, PCGF5, PCGF6, STC1, DPPA3, SMC1A,
AURKAIP1, PFDN2, PFDN5, PFDN4, PDE4DIP, LATS2, H1-9P, TAF1B, DLX4, HMGN5, HMGN3, HMGN1, MX2, EFTUD2, CBY1, CPSF7, CPSF6, CPSF4, CPSF3, CPSF2, CPSF1, MAD1L1, MCC, ZNF354A, MDM2,
MDM4, WWTR1, SGO1, BMAL2, SRP68, GABPA, PKN1, PKN2, DNASE1, CSNK1D, ISCU, DCP1A, SREBF2, SREBF1, MTA1, MTA2, POLR3GL, PARP16, PARP14, PARP10, BACH1, KCNIP3, RPS6KA1, RPS6KA2, RPS6KA4,
RPS6KA5, RGPD8, SFMBT1, SFMBT2, RABGAP1L, ELK3, ELK1, ELK4, STRADA, FBXW7, TJP3, TOR1B, CHCHD1, PYM1, IGF2BP3, INIP, PNKP, PER2, PER1, PNKD, KAT8, KAT5, KAT7, PNRC2, CAMK1D,
H4C16, ZSCAN26, TDRD3, TLK1, TLK2, ASCC3, ASCC1, TACC1, TACC2, KIF20B, MKI67, ADRM1, ATF4, ATF7, ATF6, ATF1, ATF2, BUB1B, PPWD1, MDFIC, STK4, SENP3, SENP2, SENP1, BHLHE40,
RPL23A, HASPIN, WRNIP1, TRA2A, TRA2B, DNTTIP1, CD2BP2, KNSTRN, NFKBIL1, PPP1R8, SAV1, FGFR2, FGFR1, NAA15, NAA10, UBE2N, UBE2C, UBE2S, UBE2T, BIRC7, BIRC5, BIRC3, EIF6, STRA8, SYCE2,
C9orf72, FMN2, H2BC5, H2BC6, H2BC7, H2BC8, H2BC1, H2BC3, H2BC4, H2BC13, H2BC14, H2BC15, H2BC17, H2BC9, H2BC10, H2BC11, H2BC12, TNFAIP1, TNFAIP3, RNPC3, DTX3L, SDCBP, NXT2, CSE1L, GFI1,
HINFP, H3C13, H3C14, H3C15, PSIP1, SCAF8, RBM5, RBM4, RBMX, ALYREF, ZNF232, VRK2, SEC13, FBXO3, FBXO5, FBXO7, MYEF2, RITA1, CCDC85B, FLI1, SIRT2, SIRT1, SIRT7, SIRT6, SIRT5,
FSD1, KDM6A, OFD1, SWI5, CIITA, CTNNB1, ATN1, TNIP1, LBR, ATP1B4, ACIN1, SNX6, FABP4, EP300, MED11, MED12, MED13, MED14, MED15, MED16, MED17, MED18, HMGA1, SLC30A9, EIF5A,
APTX, SH3BGRL3, COPRS, RAF1, APEX1, KMT2B, KMT2A, KMT2E, ZNF711, ASB10, LRPPRC, NSMF, HEXIM1, PML, MSC, AQR, NCBP1, NCBP2, ZNF45, NOL9, NOL8, NOL3, CDC45, CDC40, YLPM1,
ESX1, NUDT1, NUDT6, MEF2C, MEF2A, MEF2D, RPLP0, CFAP20, CACNA1A, SYCP3, CDY1B, SLBP, HIF1A, ABCF1, PAX5, PAX4, PAX7, PAX6, PAX1, PAX3, PAX2, PAX9, PAX8, LRCH4, PEX14,
NME1-NME2, OGG1, RNF43, NCOR2, NCOR1, TEF, LRRC59, TKTL1, LMO4, PSMC1, PSMC4, PSMC5, PSMC6, FOXI1, CDKN2B, WT1, UBP1, SKOR2, SKOR1, PHB2, SPIDR, LUC7L3, NME1, NME2, ZNF37A,
MATR3, THRAP3, RCHY1, MCM6, MCM5, MCM4, MCM2, DUSP16, DUSP10, DUSP12, SQSTM1, EPC1, TMF1, VDR, EP400, SART1, APLF, PDZD7, WTAP, MED7, RNF169, RNF168, ZBTB40, ZBTB42, ZBTB48,
TREX1, NF2, ATXN7, ATXN1, STRIP1, NHEJ1, RNPS1, SNRPA1, USF2, USF1, CCNB1, TCF7L1, TCF7L2, PCBD1, TERT, CASP7, CASP2, CASP3, AKT1, AKT2, PNMA1, SRP19, BLZF1, ZFY, SMARCD3,
SMARCD2, SMARCD1, SOX18, SOX10, SOX11, SOX15, SOX17, DMAP1, PDLIM2, FTO, TNK2, HES7, MITF, RTN4, SLU7, IER3, PKP3, PKP2, PKP1, RAMAC, ATXN7L3, TNNI2, SUZ12, LSM1, LSM2,
MYRF, FOXA1, FOXA2, PCLAF, TP53RK, RAX, SON, SUV39H1, ISG20, RIDA, CRBN, MUC1, TSG101, DNASE1L3, ATE1, CXXC1, MAGEA2, MAGEA1, FIP1L1, THAP5, THAP7, TRIM11, TRIM16, DDX41, DDX42,
BTK, ATXN2L, PRMT1, PRMT6, PRMT7, PRMT5, PPARGC1A, PPARGC1B, UMPS, NANOS3, NANOS2, RBPJ, NUP50, PRICKLE1, PRICKLE4, NEK11, MNT, ANKRD23, TRIM33, ADK, PPIL1, AKR1C3, JUNB, JUND, H2AC17,
H2AC16, H2AC13, H2AC12, H2AC15, H2AC14, H2AC8, H2AC7, H2AC11, H2AC1, H2AC6, H2AC4, SPMIP6, MOCS1, CELF6, CELF3, CELF2, CELF1, PPARG, PPARD, PPARA, DDB1, PLCG1, H4C15, H4C14, IKBKB,
IKBKE, GNL2, DYRK1A, DYRK1B, SMARCAL1, MTDH, EXO1, EXO5, EPAS1, H1-10, H1-0, FIGNL1, CHAMP1, ALKBH4, ASF1A, PRPF31, ZNF207, ZNF202, PASK, XAF1, BABAM2, SIK1, CUTC, ATP11B, CTR9,
TRIP4, HTT, ELL, SACK1G, NPM1, NEK1, ESS2, BNIPL, BNIP1, BNIP2, BNIP3, NAB1, AKAP13, TP73, EGFR, WDR82, WDR83, IMPDH2, AJUBA, E4F1, USP28, USP26, TERF2IP, ESRRG, ECSIT,
SUPT6H, RACGAP1, NUAK1, KEAP1, SMN2, POLA2, POLA1, SMN1, CCNB1IP1, MAP3K7CL, PATZ1, MED29, MED21, MED20, MED22, MED24, MED27, SEPTIN4, SEPTIN7, SEPTIN2, PARP9, PARP2, PARP3, HMGXB4, BAHD1,
ECT2, ZCCHC8, ARID3B, NECAB3, MUTYH, YTHDC1, TRPS1, GRHL1, GRHL2, GRHL3, NR3C2, NR3C1, CSRP1, CSRP2, DTL, RBM11, RBM15, RBM14, RBM19, MVP, ZNF19, ZNF16, ZNF10, ZNF12, NFE2L2,
H2BW2, STK17B, STK17A, RBBP6, MMS22L, SOX8, SOX9, SOX2, SOX3, SOX1, SOX6, SOX4, STAU2, CRTC1, CRTC3, CRTC2, SMARCAD1, BTAF1, GTF2IRD2B, SPANXB1, SLC2A4RG, DNAAF4, ZNF281, RFXAP, RAD23B,
RAD23A, RCOR1, CRYAB, STRA13, ELF1, ELF3, ELF2, ELF4, ZRSR2, SLFN11, CFL1, RNF14, RNF11, CAMK4, HLCS, IPO13, FRG1, MCM10, SIX1, KHDRBS1, BOP1, KDM3A, FOXL2, FOXL1, FAM32A,
MYBL1, MYBL2, MBNL1, MBNL2, MYCBP, LYRM4, HABP4, NDRG1, SRSF5, SRSF6, SRSF1, SRSF2, ZNF580, TIPARP, ZNF589, H2AC18, H2AC19, SRC, SF3B3, SRY, EIF2AK2, LORICRIN, ELAC1, NTRK1, SAP18,
NKRF, PTOV1, NHP2, TPRKB, HNF4A, AKAP17A, ELOA3P, CRY1, WEE1, AKAP6, AKAP8, CETN2, LTC4S, DNAJC7, DNAJC2, MECP2, GZF1, NUCLEOLIN, GUK1, ATM, ATR, SYCP2, TAOK2, SLC67A1, NSMCE2,
SERGEF, ZNF91, TBX21, ERBB2, ERBB4, CDC16, AHNAK, DPF2, VPS4B, GMEB2, GMEB1, RRP36, KLF13, KLF12, KLF11, KLF15, KLK1, ZRANB1, ZRANB3, MICAL2, MICAL3, NKX3-1, DNMT3B, DNMT3A, DNMT3L,
SNRPN, SNRPB, SNRPC, SNRPA, SNRPF, SNRPG, SNRPE, ESPL1, ZNF174, ZNF175, DDX47, PTEN, ELAVL1, HINT1, PTTG1, PLEKHO1, E2F6, E2F5, E2F4, E2F3, E2F2, E2F1, U2AF1, U2AF2, TBP,
SLX4, ZNF438, RTCB, RTCA, TXLNG, FAM170A, GTF3C3, GTF3C2, RBBP7, RBBP5, RBBP4, RAB43, MIER1, TENT4A, TENT4B, PPP2R5D, PPP2R5A, PPP2R5C, H2AB1, FOXD4, FOXD2, MLLT1, MLLT3, CDX1, CDX2,
NKX2-1, OAS1, OAS3, OAS2, OASL, CDC7, TMEM97, PEX2, POMP, ACHE, RPS13, RPS10, RPS15, RPS14, RPS19, RHOXF1, RRAGD, RRAGA, RRAGC, MYO18A, PTPRE, BRCC3, CENPS, WDR33, EIF4A3,
TLE3, TLE2, TLE4, TFPT, FAAP20, LRWD1, MBD5, MBD4, MBD1, MBD3, MBD2, REXO2, REXO4, IRF2, IRF1, IRF7, IRF5, IRF4, ZBTB16, ZBTB14, ZBTB18, DDX19B, TRIM68, TRIM69, UNG,
TRIM66, NRF1, SERTAD2, SERTAD3, DHCR24, PARK7, PRKN, DMTF1, KIN, FOSL1, FOSL2, CLEC3B, VSX2, MAD2L1BP, INO80E, INO80B, INO80C, ERBIN, TAF6L, PPP4C, MEG3, MAX, ERI1, MAK, UTP20,
FPGT, TBL1X, PAK6, PAK5, PAK2, SUB1, ARID2, SMARCA1, SMARCA2, SMARCA4, SMARCA5, FYN, CUL7, CUL3, SP140, ANXA11, MAPKAP1, DEDD2, SLF2, CIAPIN1, PA2G4, NR1I3, GRB2, HOXC9, HOXC8,
HOXC5, HOXC4, HOXC6, POLR2E, POLR2D, POLR2G, POLR2F, POLR2A, POLR2C, POLR2B, POLR2L, POLR2I, POLR2H, POLR2K, POLR2J, VBP1, MSX1, MSX2, SIN3A, SUMO1, SUMO2, ZIC1, ING4, ING5, RNF40,
ING1, ING2, ING3, SGK1, FSBP, TMEM18, ZNF639, AIFM1, MIR1244-1, MTMR2, DEPDC1, ENY2, ICE2, ICE1, CDK1, CDK2, CDK4, CDK5, CDK6, CDK7, CDK8, CDK9, RERE, RERG, SUPT3H,
PRKCI, PRKCA, PRKCB, PRKCD, PHLPP2, PPIL2, PPIL3, SETDB1, SETDB2, RPL11, GPATCH1, KAT14, TOP3A, MORF4L2, TBL1XR1, DTX1, RB1CC1, DMC1, CENPC, CENPA, NHLRC1, BRSK1, NUP205, TFE3, PLEKHA1,
TFEB, RTF1, JAZF1, ANLN, BCL10, SPRTN, GZMA, GZMB, PPP2R1A, FANCF, LEF1, NAA38, ATAD2B, BMI1, HSPB6, ADAR, SF3A1, SF3A2, SF3A3, SNCA, RANBP9, RANBP1, RANBP2, ARNT, UIMC1,
HDGFL3, SSNA1, CCNT1, CCNT2, CREBZF, RUNX2, RUNX3, RUNX1, PLCB1, ESR2, ESR1, TBX3, TBX5, CFAP45, HNRNPA2B1, CCS, CHTOP, PCBP3, PCBP1, COP1, RFWD3, MNAT1, ZNF256, SART3, AR,
CREB3L3, CREB3L1, CREB3L4, PLPP7, IWS1, ATF7IP2, FAAP24, RNF25, RNF20, TAF8, MYOG, MYOF, CNOT8, CNOT2, CNOT7, RNMT, DDX11L8, MYO6, EAPP, SLC11A2, STK24, MYT1, SPDYA, TCF25, NELFCD,
TCF20, KDM4A, TOPBP1, NUP42, MIS18BP1, S100P, S100B, DHCR7, GSC, CASP14, XRN2, PABPC1, PABPC4, CTNNBL1, NFATC3, IDE, POLD1, POLD2, POLD3, DLC1, ID4, ID3, ID1, GLI2, GLI3,
GLI1, ORC6, ORC4, ORC5, ORC2, ORC3, ORC1, NR0B2, NR0B1, C2CD2, BARX2, CABYR, RGS20, ALKBH5, ESRP2, THOC3, THOC2, THOC1, THOC7, THOC6, THOC5, RECQL5, RECQL4, LRRC3, RBM4B,
RBM45, PPM1E, PPM1A, CHEK2, CHEK1, LIN28B, GCFC2, GINS1, ADI1, NFKBIA, VCX3B, PPP1CB, PPP1CC, PPP1CA, ZYX, HIF1AN, CREBRF, PPP1R16B, SOCS7, PPP2CA, VPS72, NGRN, ERCC6L2, HIVEP1, HIVEP2,
RING1, SETX, PBRM1, DDX17, DDX11, DDX18, TRIP12, COXFA4L3, HSBP1, GTF2E1, GTF2E2, MSH2, MSH6, H2AC21, H2AC20, ATF7IP, SFPQ, WBP11, RBMS1, LSG1, FASLG, BRMS1, RFXANK, TMEM115, FYTTD1,
TNPO1, METTL1, METTL3, HCFC1, PDPK1, RPF1, POP1, POP5, MYO18B, IL16, PRG1, NCAPD2, NCAPD3, ZNF350, SMC3, SMC2, SMC5, SMC6, STYX, LTF, HNF1B, HNF1A, PTK2B, TXNRD1, UBE2E1,
MCM3, DUSP18, AIM2, FAM107A, FIBP, POU2F2, POU2F3, POU2F1, TOR1AIP2, TOR1AIP1, RNF187, ZBTB21, ZBTB25, MBIP, STRN3, KDR, NDN, DDX3X, HSH2D, CBS, PICALM, ANAPC15, ANAPC16, ANAPC11, ANAPC10,
MYC, MYB, ALOX5, SPC25, SPC24, RHNO1, SNUPN, LSM10, LSM11, GATA6, GATA4, GATA5, GATA2, GATA3, GATA1, CCND1, CCND2, RPS27L, TAF13, TAF12, TAF11, TAF10, TAF15, TAF1C, TAF1A,
TEP1, CLOCK, FASTKD1, MAPK7, PAF1, AATF, CCHCR1, ABHD14B, KAT6B, KAT6A, MAGI2, CARM1, TNIK, HIKESHI, L3MBTL1, ABRAXAS1, HJURP, DOK1, ACTL6A, ACTL6B, HSPA8, CEP85, HNRNPDL, NTHL1, TOP1,
FOXC2, FOXC1, SRPK1, SRPK2, PES1, TMEM43, NDC80, SEPHS1, PAPOLG, PAPOLA, WDR62, SKIC8, TONSL, MED26, CMIP, USP44, BLM, ZPR1, RPS7, RPS6, RPS3, RPS2, RPS9, RPSA, MCM3AP,
SNRNP35, HR, COMMD1, ZMYM2, GTF2B, ASH2L, UTF1, APOBEC3H, APOBEC3G, APOBEC3A, APOBEC3C, APOBEC3B, NUP35, NUP37, CCNL1, CCNL2, SSX2B, BAZ1A, GTF2IRD1, GTF2IRD2, HUS1, CREBBP, PDC, TAF9B, SF3B5,
SF3B4, SF3B1, SF3B2, RLIM, MLX, CWC27, CWC22, JADE3, JADE2, JADE1, SHQ1, LSM3, PAN2, IK, STK39, NOC3L, H2AB3, H2AB2, BRAT1, CEP164, HEYL, DUSP4, DUSP1, DUSP3, DUSP2,
RBL2, ATP23, MTF2, SUMO3, ZNF224, HOXC11, HOXC10, HOXC13, HOXC12, HTRA2, SPIB, RAD18, LDB2, TPT1, MYH9, BAGE3, VGLL1, SATB1, PIP5K1C, PIP5K1A, PHF12, PHF13, TIA1, UBN1, ALX1,
ALX4, ZC3HAV1, CC2D1A, APLP2, BCCIP, ADPRS, CAPN7, CAPN3, ZNF521, PIM1, FKBP5, FKBP3, AK6, BRIX1, CNEP1R1, YAP1, NCKIPSD, HPSE, ARID1B, ARID1A, SUDS3, MRTFA, HAT1, RRS1, USP1,
USP3, USP4, USP7, TGIF2, TGIF1, GBP2, STAT4, STAT3, STAT2, STAT1, CEP162, ZNF74, FZR1, NOM1, NFIB, NFIC, NFIA, CAVIN1, NFIX, TCOF1, UFSP2, CKS1B, RLF, CPEB1, PHOX2A,
PHOX2B, SAGE1, AAGAB, PHACTR1, NR1D1, RAD9B, CALM2, CALM3, SPG21, CALM1, FBXL14, LYAR, MSMB, FOXS1, CCDC174, PTPMT1, KDM1B, GGA1, FHOD1, PSMB9, PSMB8, PSMB7, FOXN3, ZNF830, LRIF1,
ZPBP, CHMP4A, CHMP4B, PPP3CA, PPP3CB, MTCH2, TIAL1, HSFX2, PATL2, RMI2, EPB41L5, ACSS2, PCNP, PACRG, DNPH1, UFD1, SAFB, PPP1R26, ANKS1A, ADAM10, NDEL1, RPL13AP3, CCNA1, ZW10, RSRC1,
CLINT1, XRCC1, OPTN, NUP188, OSR1, NPEPL1, SERPINB3, FAM76B, SPATA13, CSTPP1, ZNF415, POU4F2, EZR, KYAT1, MPC2, FOXF1, TMUB1, PDXK, RNGTT, IQCN, AZIN1, NOTCH1, EHMT2, EFCAB13, WDR13,
APEH, NKX6-1, KCTD10, SLC25A31, TUBA1C, TUBA1A, AGPS, NPLOC4, GPC4, GPC6, PSMD14, PSMD11, PSMD13, PSMD12, NMI, MOB2, CALR, RIBC2, RFC2, TRIM5, DCXR, NLE1, HSPA4L, EIF4EBP1, PDHA2,
INTS11, PDHA1, RILPL1, C16orf46, CALCOCO2, MRPS9, LSM4, LSM5, ALDH1B1, RYK, LHX3, YBX2, NCOA1, NCOA4, ZNF496, HAND2, NCR1, IPMK, UBA52, OSTM1, FANCI, HNRNPA0, ATP10D, TPI1, CTSL,
CTSA, CTSB, CTSG, TMEM94, UBA3, PWP2, GLUL, NT5C1B, IP6K1, ACOT13, KATNBL1, PRSS37, NR5A2, NR6A1, CRHBP, FXR1, RHBDD2, RPL7A, HNMT, SYNPO2, CRADD, TNKS2, TCERG1, CNBP, INTS12,
INTS10, TXN2, RRP9, DOCK1, BCORL1, PPIH, PPIG, PPIB, PIP, ANKRD54, RASL11A, RBM20, RBM28, EPHA6, RRM2, RRM1, TSR1, SRSF12, PIDD1, CRYBA1, RIPPLY1, RIPPLY2, DCTN4, RPS4Y1, USP36,
RNASEH2B, SPANXA1, SPANXA2, RAD54L, ABCB8, ZNF274, HERC6, FANK1, TBX2, MAPKAPK3, PDHB, CCDC106, HSFX1, KDM2A, PPHLN1, PSMG1, PSMG2, GDAP1, FAHD1, UBTF, CDCA2, CDCA5, SPRED1, SPRED2, RELB,
KLK3, ZNF593, ZNF335, THYN1, UGDH, NCAPH2, CXADR, DYNLL2, INF2, MLIP, SFRP4, PRDM9, WBP2, PCM1, SNCB, DNPEP, DDX25, DDX24, POLN, TACO1, BMS1, MRI1, DST, DSP, ZNF85,
CAPZA3, NFATC1, RPL37A, SRRT, ALKBH2, TSBP1, CDKN2AIP, HELQ, CLSPN, TEKT1, TEKT3, TEKT2, TEKT5, TEKT4, KRT6A, LTA4H, BPY2B, BPY2C, AKR1B1, ZNF143, ZNF146, RANGAP1, NIT1, GPKOW, NANOG,
MAPK6, MAPK4, MAPK8, MAPK9, THNSL1, STAT5B, STAT5A, ZC3HC1, PRIM1, PRIM2, SYAP1, CCDC181, NEDD8, DAB2, CSRNP1, CSRNP3, BUB3, HCLS1, KRI1, PHF7, C2CD4B, NSD3, RPS26, RPS24, RPS23,
PREB, TMBIM6, ODF2, ODF1, FAM209B, FAM209A, EMP2, APBB2, WDR3, MAGEE1, HSD17B1, PEBP1, SLC29A2, DDI2, GNL3L, RFC5, RFC4, MRPS15, MRPS14, PFKP, POU6F2, ZFPM2, PGK2, DPM1, BCL2L1

Set: nucleus
A membrane-bounded organelle of eukaryotic cells in which chromosomes are housed and replicated. In most cells, the nucleus contains all of the cell's chromosomes except the organellar chromosomes, and is the site of RNA synthesis and processing. In some species, or in specialized cell types, RNA metabolism or DNA replication may be absent. (Gene Ontology, GO_0005634)
